Organism: Homo sapiens
Source: ChEA3 tissue library, pancreas
Content: genes co-expressed with the factor in samples of this tissue

Co-expressed genes (300):
NPHS2, ARX, LY6H, CASKIN1, FGF11, PNMA3, SLC34A3, MAGEA4, AMPH, CALCR, PFKFB4, PABPC5, RNF224, AC004006.2, FEV, PROC, BHLHE23, CSAG3, SEZ6L, SERPINF2, KCNH6, PANX3, HS3ST4, LCN9, CACNA1I,
BRINP2, PPP2R3B, CERS1, CHGA, BTG2, SLC2A1, AC010492.4, MAGEA2, IRX2, DEFA6, IL17A, IRF2BP2, DPP10, LMX1B, MVB12B, FOXA2, CYP26C1, RPRM, OR8A1, RYR1, SOX1, CRABP1, CYSRT1, LRCH2, NDNF,
C2CD4C, OR14A16, JPH3, WSB1, TMEM121B, OR4F2P, ST6GALNAC5, NPAS4, DSP, CSN1S1, NIPSNAP1, ITIH1, VWA5B2, CELSR3, RCOR2, BRSK2, CCDC154, AC023274.6, KCTD12, FAM171A2, AQP10, SPOCK3, HMX1, RDH12, VSTM2L,
ADAM2, TTR, SPTSSB, RAP1GAP2, F7, GFRA3, JUN, HELT, GPR50, RP11-40A7.2, HPN, CDKN1C, HK2, MAGEA2B, DOP1B, TMEM178A, FTCD, PLD3, CBARP, PCDHGB4, INSM1, RNF208, HES1, LLGL1, DDC,
REEP1, SGCD, TMEM164, FOXP4, RTN4RL2, GPBAR1, NSG2, BNIP3, VTN, CRTC1, DCX, PPP6R2P1, MOB1B, PTPRN2, ARID3A, TMEM130, GHRL, NACAD, NEUROD4, PPFIA4, EOLA1, SERPIND1, ABHD15, KCNT2, VPS37D,
IRX2-DT, PLPPR1, CAMKV, GSX1, DENND2A, GLTPD2, NR4A3, TTLL6, IGDCC3, RP11-378I6.3, DPYSL4, OBSL1, KDM4B, CELSR2, RP11-433A19.2, SLC38A3, ADORA2A, ELAVL2, TFAP2B, EGR1, DEFB115, RP11-656G20.1, TACR3, TLCD4, EFNB3,
BRINP1, TF, NHLH1, SMARCA2, SERPINA11, TMEM190, GSE1, CXXC4, CAMSAP3, F10, DLG4, NEURL1, PTGER3, ZMYM3, OR8G5, OCA2, ATCAY, RENBP, CPXM1, IGFBPL1, MANEAL, ZFTA, KDM6B, KCNH8, RASA4CP,
UNC13B, UAP1L1, MAOA, P4HA1, PHF21B, RP5-961K14.1, MAPK13, NYAP1, PELI3, GCH1, PGM5P4, KANK1, VEGFB, PROX1, LRRC4B, SLC29A1, EGR4, SOX12, BCAM, SLC8A2, CALY, TMEM74B, SPTBN4, NR4A1, EGR2,
PLCXD1, NPW, GABRA5, HPSE, FAM219A, RTN4RL1, ADGRA1, SNX30, MAPK4, NF1P4, H1-0, CBFA2T3, CACNA2D1, GAL3ST1, XKR7, IHH, RIMBP2, SMIM10L2B, DOC2GP, PCBP4, RASA4, RP11-478C6.1, ADAMTSL1, CNIH2, KDM3A,
SOX3, SMTNL2, MARCKS, CTD-2587H24.4, SLC26A11, H1-10, HMGB3P15, SSXP10, HIC2, DDN, CCDC8, SEZ6L2, CSAG4, CLSTN3, LMX1A, C2orf69P3, TP53INP1, ADGRL1, BTBD17, TMEM151B, RP11-540D14.8, SYNGR1, CTNND2, SLC19A2, NPHS1,
CERS4, ISL1, PBXIP1, TLCD3B, KIF12, TPH1, ACSL1, UNCX, HTR1A, HS3ST5, APC2, FSCN1P1, GPR37, PTCH1, KCNN1, PCDH8P1, CELF3, ENO2, DUSP15, EMID1, C17orf107, EPOR, PDE6B, SARM1, MAST1,
ELOVL2, IFT140, ST6GAL1, LOXL3, RP11-261B23.1, GRIN3A, GYG2, OR4F6, CBFA2T2, CAMK2N1, CDC42EP3, BTG1, KLHDC8B, NCKIPSD, B4GAT1, PLPPR5, FAM181A, RAX, CLCN4, DSCAML1, GNAO1, NEUROD1, C1QL1, LIN7A, PDK1

Transcription factor: IRX1 (iroquois homeobox 1)
